Organism: Drosophila melanogaster
Source: FlyEnrichr library GO Molecular Function 2018
Set type: genes annotated to a Gene Ontology molecular function

Genes (20):
CG14606, nebu, CG31100, CG15408, CG4607, CG33281, CG1208, pippin, CG6484, CG3285, CG8249, Tret1-1, CG33282, CG15406, CG14605, CG8837, Tret1-2, sut4, CG1213, Glut3

Gene set: glucose transmembrane transporter activity (GO:0005355)
